# cellular sodium ion homeostasis (GO:0006883)

Organism: Caenorhabditis elegans
Source: WormEnrichr library Coexpression Predicted GO Biological Process 2018
Set type: genes predicted for the term from their co-expression with genes already linked to it

Genes (141):
unc-52 alp-1 lin-14 eat-17 strt-10 deb-1 tnt-2 R07E3.1 gon-2 gly-5 men-1 aman-3 ctsa-3.1 gpd-3 gcp-2.1 nhx-8 sma-5 gtl-1 pept-3 adt-2 inx-16 gon-1 mbl-1 C14H10.3 eps-8
eat-6 unc-15 ace-2 unc-82 tax-6 tbc-14 saeg-1 egl-10 vha-6 got-1.2 tat-2 zipt-2.1 prdh-1 pat-12 tdo-2 mlt-7 pcp-1 Y70G10A.3 sma-10 let-805 copb-1 vha-20 vha-5 Y41D4A.4 mrp-1
madf-9 mxl-3 nep-2 tub-2 abt-2 C37C3.2 dhcr-24 lev-11 ncr-1 act-5 plc-1 glo-4 vab-19 dlk-1 mca-2 trak-1 cpna-1 tpi-1 gcy-28 klf-1 Y92H12A.2 bcat-1 nkb-1 mans-2 gck-3
Y16B4A.2 Y32F6A.4 egl-8 Y47G6A.5 pcp-3 mca-3 wars-1 abt-4 snf-3 bas-1 F56F10.1 itr-1 pod-2 nkb-3 fbl-1 unc-49 kcc-1 ctsa-2 gpd-2 hda-4 hif-1 unc-54 sec-23 par-1 csq-1
erm-1 smp-2 pde-4 C18B2.5 haf-9 kin-2 ccch-1 camt-1 K02F3.2 kin-1 mgl-2 pgp-3 ceh-18 elo-3 catp-7 vha-16 daf-12 lfe-2 ZC434.9 pde-6 vglu-2 B0303.11 mlc-1 bar-1 C38H2.2
kcc-2 tank-1 gcy-12 fshr-1 pmt-1 emb-9 pept-1 rig-6 tpa-1 rack-1 AC3.5 twk-34 unc-116 haf-4 nhl-1 glna-1
